Gene set: Basophil Activation
Species: Homo sapiens
Database: Enrichr library Elsevier Pathway Collection
Set type: genes taking part in a curated pathway
Resource: http://www.transgene.ru/disease-pathways/

Genes (79):
- AKT1 (AKT serine/threonine kinase 1)
- BAD (BCL2 associated agonist of cell death)
- BLNK (B cell linker)
- BTK (Bruton tyrosine kinase)
- C5 (complement C5)
- C5AR1 (complement C5a receptor 1)
- CD40 (CD40 molecule)
- CD80 (CD80 molecule)
- CDC42 (cell division cycle 42)
- CRLF2 (cytokine receptor like factor 2)
- F2 (coagulation factor II, thrombin)
- FCER1A (Fc epsilon receptor Ia)
- FCER1G (Fc epsilon receptor Ig)
- GAB2 (GRB2 associated binding protein 2)
- GNA15 (G protein subunit alpha 15)
- GNAI1 (G protein subunit alpha i1)
- GRAP2 (GRB2 related adaptor protein 2)
- GRB2 (growth factor receptor bound protein 2)
- HDC (histidine decarboxylase)
- HRH4 (histamine receptor H4)
- HSPA1A (heat shock protein family A (Hsp70) member 1A)
- IGHD (immunoglobulin heavy constant delta)
- IGHE (immunoglobulin heavy constant epsilon)
- IKBKG (inhibitor of nuclear factor kappa B kinase regulatory subunit gamma)
- IL13 (interleukin 13)
- IL17RB (interleukin 17 receptor B)
- IL18 (interleukin 18)
- IL18R1 (interleukin 18 receptor 1)
- IL18RAP (interleukin 18 receptor accessory protein)
- IL25 (interleukin 25)
- IL3 (interleukin 3)
- IL33 (interleukin 33)
- IL33R (interleukin 33 receptor)
- IL3RA (interleukin 3 receptor subunit alpha)
- IL4 (interleukin 4)
- IL6 (interleukin 6)
- IQGAP1 (IQ motif containing GTPase activating protein 1)
- IRAK1 (interleukin 1 receptor associated kinase 1)
- IRAK4 (interleukin 1 receptor associated kinase 4)
- ITPR1 (inositol 1,4,5-trisphosphate receptor type 1)
- JAK1 (Janus kinase 1)
- JAK2 (Janus kinase 2)
- LAT (linker for activation of T cells)
- LAT2 (linker for activation of T cells family member 2)
- LCP2 (lymphocyte cytosolic protein 2)
- LYN (LYN proto-oncogene, Src family tyrosine kinase)
- MAP2K1 (mitogen-activated protein kinase kinase 1)
- MAP2K4 (mitogen-activated protein kinase kinase 4)
- MAP2K6 (mitogen-activated protein kinase kinase 6)
- MAP2K7 (mitogen-activated protein kinase kinase 7)
- MAP3K1 (mitogen-activated protein kinase kinase kinase 1)
- MAP3K5 (mitogen-activated protein kinase kinase kinase 5)
- MAP3K7 (mitogen-activated protein kinase kinase kinase 7)
- MAPK14 (mitogen-activated protein kinase 14)
- MAPK8 (mitogen-activated protein kinase 8)
- MS4A2 (membrane spanning 4-domains A2)
- MYD88 (MYD88 innate immune signal transduction adaptor)
- NCK1 (NCK adaptor protein 1)
- NFKBIA (NFKB inhibitor alpha)
- PAK1 (p21 (RAC1) activated kinase 1)
- PDPK1 (3-phosphoinositide dependent protein kinase 1)
- PIM1 (Pim-1 proto-oncogene, serine/threonine kinase)
- PLCB1 (phospholipase C beta 1)
- PLCG1 (phospholipase C gamma 1)
- PLCG2 (phospholipase C gamma 2)
- RAC1 (Rac family small GTPase 1)
- RAF1 (Raf-1 proto-oncogene, serine/threonine kinase)
- SERPINC1 (serpin family C member 1)
- SOS1 (SOS Ras/Rac guanine nucleotide exchange factor 1)
- SP1 (Sp1 transcription factor)
- STAT1 (signal transducer and activator of transcription 1)
- STAT3 (signal transducer and activator of transcription 3)
- STAT5A (signal transducer and activator of transcription 5A)
- SYK (spleen associated tyrosine kinase)
- TLR2 (toll like receptor 2)
- TNF (tumor necrosis factor)
- TRAF6 (TNF receptor associated factor 6)
- TSLP (thymic stromal lymphopoietin)
- VAV1 (vav guanine nucleotide exchange factor 1)
